# STK33 (serine/threonine kinase 33)

Organism: Homo sapiens
Source: KEA3, mentha library
Content: binding partners from mentha

Interacting proteins (12):
- CDC37 (cell division cycle 37, HSP90 cochaperone)
- USP15 (ubiquitin specific peptidase 15)
- HSP90AA1 (heat shock protein 90 alpha family class A member 1)
- EEF1D (eukaryotic translation elongation factor 1 delta)
- PKM (pyruvate kinase M1/2)
- LRRK2 (leucine rich repeat kinase 2)
- GLYCTK (glycerate kinase)
- BAG2 (BAG cochaperone 2)
- HERC2 (HECT and RLD domain containing E3 ubiquitin protein ligase 2)
- HSP90AB1 (heat shock protein 90 alpha family class B member 1)
- USP5 (ubiquitin specific peptidase 5)
- APP (amyloid beta precursor protein)
